Relations of Homo sapiens NUCB1 in MSigDB transcription factor motif sets, through Pathway Commons

NUCB1 has its expression controlled by STAT1.